Organism: Mus musculus
Source: Gene Ontology annotations
Aspect: biological process
Evidence codes: IBA biological aspect of ancestor; IEA electronic annotation; ISO sequence orthology; ISS sequence or structural similarity

Genes annotated directly (4):
- Cd14 (CD14 antigen): involved in, ISS; IEA; ISO
- Cd36 (CD36 molecule): involved in, ISS; IEA; ISO
- Tlr2 (toll-like receptor 2): acts upstream of or within, ISO | involved in, ISS; ISO
- Tlr6 (toll-like receptor 6): acts upstream of or within, ISO | involved in, ISS; IBA; ISO

GO term: cellular response to diacyl bacterial lipopeptide
Any process that results in a change in state or activity of a cell (in terms of movement, secretion, enzyme production, gene expression, etc.) as a result of a diacylated bacterial lipopeptide stimulus.
Identifier: GO:0071726
Synonyms: cellular response to diacylated bacterial lipoprotein
Parent terms: is a cellular response to bacterial lipopeptide; is a response to diacyl bacterial lipopeptide
